Organism: Homo sapiens
Source: miEAA, NPInter precursor

microRNAs (2):
- hsa-mir-148a
- hsa-mir-148b

microRNA set: CTB-60E11.4
